Disease: pancreas disease
Species: Rattus norvegicus
Database: Alliance of Genome Resources disease annotations
Description: An endocrine system disease that is located in the pancreas.
Identifier: DOID:26
Synonyms: pancreatic disease; pancreatic diseases
Parent terms: is a endocrine system disease; is a gastrointestinal system disease
Child terms with annotated genes: pancreatic agenesis (3); renal-hepatic-pancreatic dysplasia (2); annular pancreas (2); neurohypophyseal diabetes insipidus (1); exocrine pancreatic insufficiency (14); opisthorchiasis (2); endocrine pancreas disease (244); cystic fibrosis (124); pancreatitis (147); Pancreatic Neoplasms (305); Pancreatic Cyst (1)
Further genes annotated only to more specific terms: 711
Evidence codes: IEA electronic annotation; IEP expression pattern

Associated genes (5):
- Alb (albumin): marker via orthology, IEA based on ALB (Hsa)
- Hnf1b (HNF1 homeobox B): implicated via orthology, IEA based on HNF1B (Hsa)
- Il1b (interleukin 1 beta): marker via orthology, IEA based on IL1B (Hsa)
- Gip (gastric inhibitory polypeptide): marker, IEP PMID:3892654
- Msln (mesothelin): implicated via orthology, IEA based on MSLN (Hsa)
